# normocytic anemia

Organism: Homo sapiens
Source: Harmonizome dataset DISEASES Experimental Gene-Disease Association Evidence Scores
Set type: disease
Association: gene-disease associations by integrating evidence from experimental studies
Measurement: genetic association by data aggregation from genome-wide association and other genetic association studies

Genes (74):
ITPA, CFAP251, NPRL3, HBG2, OR51B5, ARHGEF3, OR52A1, MMP26, OR51I1, HFE, TAOK1, JMJD1C, HBM, TMCC2, OR51V1, UBQLNL, CCND3, MYB, BET1L, OR51F1, OR52E2, DNM3, OR52B4, OR51D1, TRIM5,
OR52H1, OR52I2, OR52A4P, PTPN11, HBS1L, EHD3, OR51L1, OR52J3, SIRPA, BCL11A, DOK6, HBG1, HBD, RTCB, TFR2, CSNK2A1, TMPRSS6, HBE1, OR51E2, OR56A4, BRAP, GSDMA, RRM1, HBB, STIM1,
TPM1, PCIF1, NAP1L4, CSMD1, RNF145, MACROD2, INSC, HBZ, ROR1, NFE2, SYT9, B3GAT2, MCC, MTARC1, PHEX, PRDM5, ATP6V0A4, MAD2L1, FIG4, KLHL29, YTHDC2, SEMA5A, IL17RD, SORCS2
